Organism: Homo sapiens
Source: Human Phenotype Ontology gene annotations

Genes with this phenotype in their diseases (24):
- ADPRS (ADP-ribosylserine hydrolase): neurodegeneration, childhood-onset, stress-induced, with variable ataxia and seizures (OMIM:618170, 2/16)
- ARV1 (ARV1 fatty acid homeostasis modulator): developmental and epileptic encephalopathy, 38 (OMIM:617020, 1/1)
- ATP1A3 (ATPase Na+/K+ transporting subunit alpha 3): developmental and epileptic encephalopathy 99 (OMIM:619606, 3/16)
- ATP6V0C (ATPase H+ transporting V0 subunit c): epilepsy, early-onset, 3, with or without developmental delay (OMIM:620465, 1/1)
- BRAT1 (BRCA1 associated ATM activator 1): neonatal-onset encephalopathy with rigidity and seizures (OMIM:614498)
- CARS2 (cysteinyl-tRNA synthetase 2, mitochondrial): Combined oxidative phosphorylation defect type 27 (ORPHA:477774, frequent)
- CDKL5 (cyclin dependent kinase like 5): developmental and epileptic encephalopathy, 2 (OMIM:300672)
- DEPDC5 (DEP domain containing 5, GATOR1 subcomplex subunit): developmental and epileptic encephalopathy 111 (OMIM:620504, 4/7)
- DNM1 (dynamin 1): developmental and epileptic encephalopathy, 31B (OMIM:620352, 1/2)
- FRRS1L (ferric chelate reductase 1 like): developmental and epileptic encephalopathy, 37 (OMIM:616981, 2/8)
- GALNT2 (polypeptide N-acetylgalactosaminyltransferase 2): congenital disorder of glycosylation, type iit (OMIM:618885)
- GCSH (glycine cleavage system protein H): multiple mitochondrial dysfunctions syndrome 7 (OMIM:620423, 1/1)
- NECAP1 (NECAP endocytosis associated 1): developmental and epileptic encephalopathy, 21 (OMIM:615833, 4/4)
- PIGQ (phosphatidylinositol glycan anchor biosynthesis class Q): developmental and epileptic encephalopathy, 77 (OMIM:618548, 1/1)
- PIGS (phosphatidylinositol glycan anchor biosynthesis class S): glycosylphosphatidylinositol biosynthesis defect 18 (OMIM:618143, 4/6)
- PPP2R5D (protein phosphatase 2 regulatory subunit B'delta): Houge-Janssens syndrome 1 (OMIM:616355, 2/11)
- SLC13A5 (solute carrier family 13 member 5): developmental and epileptic encephalopathy, 25 (OMIM:615905)
- SMC1A (structural maintenance of chromosomes 1A): developmental and epileptic encephalopathy, 85, with or without midline brain defects (OMIM:301044, 1/1)
- SPOUT1 (SPOUT domain containing methyltransferase 1): neurodevelopmental disorder with poor growth, seizures, and brain abnormalities (OMIM:621154, 2/3)
- TANGO2 (transport and golgi organization 2 homolog): Recurrent metabolic encephalomyopathic crises-rhabdomyolysis-cardiac arrhythmia-intellectual disability syndrome (ORPHA:480864, occasional)
- TBCK (TBC1 domain containing kinase): TBCK-related encephalopathy-severe hypotonia-craniofacial dysmorphism syndrome (ORPHA:488632, frequent)
- TFE3 (transcription factor binding to IGHM enhancer 3): intellectual developmental disorder, X-linked, syndromic, with pigmentary mosaicism and coarse facies (OMIM:301066, 1/2)
- UNC13A (unc-13 homolog A): neurodevelopmental disorder with speech delay, movement abnormalities, and seizures (OMIM:621456, 1/1)
- WARS2 (tryptophanyl tRNA synthetase 2, mitochondrial): neurodevelopmental disorder, mitochondrial, with abnormal movements and lactic acidosis, with or without seizures (OMIM:617710, 1/1); WARS2-related combined oxidative phosphorylation defect (ORPHA:572798, occasional)

Phenotype: Multifocal seizures
Seizures that start from several different areas of the brain (i.e., with multiple ictal onset locations).
Identifier: HP:0031165
Synonyms: Multifocal onset seizures
Parent terms: is a Focal-onset seizure
